# PMC8407540-pmed.1003741.s004.docx-0-SGK1 SGK1

Organism: Homo sapiens
Source: Enrichr library Rummagene kinases
Set type: gene sets mined from supplementary tables of open-access papers
Resource: https://rummagene.com/

Genes (42):
- SLC34A2 (solute carrier family 34 member 2)
- SLC7A8 (solute carrier family 7 member 8)
- SMAD2 (SMAD family member 2)
- SMAD4 (SMAD family member 4)
- SMARCA4 (SWI/SNF related BAF chromatin remodeling complex subunit ATPase 4)
- SMARCB1 (SWI/SNF related BAF chromatin remodeling complex subunit B1)
- SMO (smoothened, frizzled class receptor)
- SOS1 (SOS Ras/Rac guanine nucleotide exchange factor 1)
- SOX1 (SRY-box transcription factor 1)
- SOX14 (SRY-box transcription factor 14)
- SOX2 (SRY-box transcription factor 2)
- SOX21 (SRY-box transcription factor 21)
- SOX3 (SRY-box transcription factor 3)
- SPRY4 (sprouty RTK signaling antagonist 4)
- SRC (SRC proto-oncogene, non-receptor tyrosine kinase)
- SRY (sex determining region Y)
- STAG2 (STAG2 cohesin complex component)
- STK11 (serine/threonine kinase 11)
- STMN1 (stathmin 1)
- STT3A (STT3 oligosaccharyltransferase complex catalytic subunit A)
- SUFU (SUFU negative regulator of hedgehog signaling)
- TEK (TEK receptor tyrosine kinase)
- TEKT4 (tektin 4)
- TET2 (tet methylcytosine dioxygenase 2)
- TGFBR2 (transforming growth factor beta receptor 2)
- THADA (THADA armadillo repeat containing)
- TMEM127 (transmembrane protein 127)
- TNFAIP3 (TNF alpha induced protein 3)
- TNFRSF11A (TNF receptor superfamily member 11a)
- TNFRSF14 (TNF receptor superfamily member 14)
- TNFRSF19 (TNF receptor superfamily member 19)
- TNFSF11 (TNF superfamily member 11)
- TOP1 (DNA topoisomerase I)
- TOP2A (DNA topoisomerase II alpha)
- TP53 (tumor protein p53)
- TP63 (tumor protein p63)
- TPMT (thiopurine S-methyltransferase)
- TSC1 (TSC complex subunit 1)
- TSC2 (TSC complex subunit 2)
- TSHR (thyroid stimulating hormone receptor)
- TTF1 (transcription termination factor 1)
- TUBB (tubulin beta class I)

Study: PMC8407540
